Disease: High Grade Liver Dysplastic Nodule
Species: Homo sapiens
Database: DisGeNET, all sources
UMLS: C3273016
Class: Neoplastic Process

Score below 0.1, mostly text-mined (8):
- SPINK1 (serine peptidase inhibitor Kazal type 1)
- CCND1 (cyclin D1)
- CDKN2A (cyclin dependent kinase inhibitor 2A)
- CEBPA (CCAAT enhancer binding protein alpha)
- CTNNB1 (catenin beta 1)
- SMO (smoothened, frizzled class receptor)
- TP53 (tumor protein p53)
- SETD2 (SET domain containing 2, histone lysine methyltransferase)
